Organism: Homo sapiens
Source: Harmonizome dataset DISEASES Text-mining Gene-Disease Association Evidence Scores 2025
Set type: disease
Association: gene-disease associations from automated text-mining of biomedical literature
Measurement: association by text-mining

Genes (2780):
ACE2, CD8A, CD4, IFNG, IL6, TNF, IFNB1, IFNA1, IL1B, TMPRSS2, TLR7, IL10, IL2, TLR3, ERVW-1, CXCL10, CRP, FURIN, IL4, MX1, IRF3, TLR4, CXCL8, IL17A, IFIH1,
IFITM3, ALB, CCL2, ITIH4, MAVS, IRF7, CSF2, ERV3-1, ERVFRD-1, CCL3, IFNAR1, CD69, TLR9, IL1A, ITGAX, FCGR3A, CCL5, ISG15, IL18, TLR2, FCGR3B, CD27, CD19, IL5, EIF2AK2,
MYD88, STAT1, IL7, PTPRC, IL13, CCR7, TLR8, IL15, GZMB, PRF1, CCL4, CD86, CD28, ITGAE, CD40LG, ACE, CCR5, CD80, SH2D3A, ITGAM, CD40, SELL, DHX58, CXCR5, TLR5,
CXCR3, IFNL1, HLA-A, RSAD2, ST6GAL1, IFNA2, IFIT1, TGFB1, FOXP3, CSF3, OAS1, TBX21, CPSF4, LAMP1, NFKB1, TRIM25, CD38, STAT2, GPT, CD209, SH2D3C, CXCL9, IL7R, PXDNL, PXDN,
FCGR2A, IRF9, IFNA17, RNASEL, DHX9, ACTB, CXCL1, KLRG1, BST2, GAPDH, OAS2, IL22, IFITM1, CASP1, CTSL, TBK1, NLRP3, IL33, ICOS, PPP1CA, AGT, ICAM1, NCR1, IFNL2, IFIT2,
PRSS57, F3, CD44, REN, FCGR2B, HLA-B, DPP4, INS, IL9, MX2, OAS3, IFNAR2, IFIT3, IRF1, IFNA4, TLR1, TMPRSS11D, MTOR, JUN, AKT1, IFNLR1, CDR2, STAT3, CCR2, MYOM2,
DUSP1, CTLA4, CCRL2, CCR6, CGAS, GP2, NCAM1, FCGR1A, OASL, IFNA5, CTRL, PRDM1, CAMP, IFNA6, CKM, IFNA8, LTF, CKMT1B, CKB, CKMT2, ENPEP, PIK3CG, IFNA13, IFNA14, PIK3CD,
MPO, IFNA7, IFNA10, IFNA21, IFNA16, CXCR4, NOD2, PIK3CB, BCL6, GOLPH3, IFNL3, IL1R1, JAK1, IFITM2, CTSS, PIK3CA, IKBKE, TNFSF13B, KLRC1, LOC102723407, CD274, CCL11, SFTPD, CD276, CLEC4M,
CXCL2, LY75, TRAF3, LY75-CD302, CR2, FASLG, B3GAT1, TRIM5, BCR, GTPBP1, SIGLEC1, HLA-DRB1, TRAF6, AOC3, CD83, KLRK1, IL2RA, KLRD1, CASP3, CXCL11, ELANE, BSG, F2, CXCR6, CCL20,
CLEC7A, ACKR2, AICDA, FCGRT, AREG, FAS, TNFRSF9, MBL2, IFIT5, CCL7, EOMES, TMPRSS4, CXCL13, RAG1, H2BC21, ISG20, C3, TNFRSF4, CX3CR1, TSLP, KLRC2, THBD, CTSB, GYPC, TYK2,
NFKBIA, TP53, GNLY, ITGA4, VWF, PIGR, IFI27, TNFRSF1A, CCR9, NCR2, XPO1, IDO1, PTGS2, IFI6, HAVCR2, ASZ1, SDC1, USP18, TFRC, LAG3, SOCS1, NRP1, CCL19, IL3, PDCD1,
AIM2, MUC5AC, BCL2, IFI44, SOCS3, SELP, CD1D, RNF135, PF4, CLEC9A, SFTPC, ADAM17, AGTR2, S1PR1, CSF1, IL6R, CD46, MYC, NXF1, MPPE1, DUSP5, GATA3, POLI, MB, TLR6,
RAG2, CA1, ITGAL, IRF4, UNC93B1, HLA-DQB1, VCAM1, GZMA, HLA-C, CD1C, IFNGR1, HERC5, SCGB1A1, ZC3HAV1, SPECC1, ICAM3, IFI16, MMP9, IFNE, BTK, IFNK, HMGB1, ITGA1, TRAT1, FN1,
IRAK1, B2M, LTA, SYK, CD207, DNAH8, APOBEC3G, CD81, TBL1X, IL10RB, AAK1, EGFR, MUC5B, KLRB1, PIK3C2A, EGF, TNFSF10, SRC, MRC1, NCR3, TRIM22, IFI44L, TMPRSS13, CASP8, ANP32A,
HCRT, PPARG, CCL21, AGTR1, LY96, CYP3A4, CFTR, PRTN3, GPT2, TIRAP, DDX60, FLT3LG, HLA-E, XCR1, CXCL12, CD163, CTRB2, IRF8, CTRB1, NOD1, IRAK4, CD3E, CWC15, TCFL5, IL3RA,
SERPINE1, KPNA6, CXCL5, JAK2, RRAD, MUC1, CD200, RAB11A, CCL8, NPPB, CANX, HSP90AA1, C5AR1, SPN, NEU2, CXCR2, TICAM1, IRF5, RIPK3, MAPK3, FCER1G, GBP1, IL17F, HSPA4, NEU1,
LOC102723996, ANP32B, SLAMF1, HIF1A, MOG, TNFRSF10A, HSP90AB1, CD68, PPIA, ANPEP, FOS, ANXA5, KNG1, CCR1, TNFSF4, PLG, IL4R, KRT35, NELFCD, TEKT5, HMOX1, CD5, PTAFR, RAB5A, ADAR,
PMEL, ATP12A, CYBB, CD34, IL17RA, LEP, IVNS1ABP, IL1RN, ATP4A, CD70, ACKR1, CISH, CLEC4C, STAT5B, IL2RB, NLRC4, STAT5A, IFI35, HCFC2, TLR10, CD2, ZNF683, SERPINA1, SFTPA1, ENTPD1,
CHUK, IFITM5, SELE, DEFB4A, RANBP2, CYCS, RIPK1, ARG1, CCL17, HLA-DMA, DICER1, SELPLG, TCF7, IL21R, ZBP1, LCK, SCARB1, IKBKB, IKBKG, EIF4G1, IDO2, TJP1, PIK3C3, HPRT1, CALR,
TIGIT, CXCL16, MBP, GLB1, JCHAIN, IL2RG, BATF3, CD200R1, GZMK, TNFRSF18, ICOSLG, GSDMD, CD55, PPIG, APOE, NAALADL1, THY1, PLAT, CD24, KPNA1, MLKL, B3GNT3, TANK, TNNI3, IMPDH2,
ALG11, HP, TNFSF9, PECAM1, C4A, FGF7, OCLN, RELA, SUCO, LCN2, ITGB2, IL12RB1, LY6E, APP, CD36, XCL1, TYR, CD247, CCL22, SLCO6A1, SAMHD1, ERBB2, IL33R, ATG5, IGLL5,
INSM2, CEACAM8, CH25H, DHODH, IL18R1, HLA-DQA1, KRT5, NLRX1, SIRPA, CX3CL1, TMPRSS11A, CD63, SCARB2, NOS2, TYRP1, PF4V1, HSPA5, CLEC4E, TREM1, AHR, BCL2L1, IL15RA, STAT4, PHGDH, KLK11,
IL10RA, ST14, H3C12, TRIM21, STAT6, TK2, ID2, PSMB9, DDX39B, CTAG1B, XBP1, CAV1, UBA7, CDH1, SFTPA2, FCAR, ADAMTS13, H3-4, CBS, H3-3B, AXL, PYCARD, HSPD1, IPO5, DEFB103A,
H3-5, NPC1, CCL27, MAPK14, SFTPB, PTMA, CCR3, GBP2, H3C13, CTSG, GBP5, GPX3, CD74, PCSK5, LGALS3, LILRB1, BECN1, EEA1, CDHR3, HLA-DRA, PADI4, SAA1, DDX21, EIF4E, CXCR1,
PRSS3, NUCLEOLIN, REL, CLDN1, HMGCR, TNFRSF17, IFITM10, CTNNB1, TNFRSF13B, CD22, CCL25, PSEN2, FOXJ1, FUT2, PDCD1LG2, THBS1, GPX2, BATF, NFE2L2, EPCAM, NKG7, NEU4, PPBP, TECR, ZAP70,
GPX7, DDX56, MYH14, DDX3X, TNFRSF13C, IL16, GPX8, MAF, SAA2, GPX5, SLA, GPX6, DHX36, OSTF1, TAPBP, NECTIN1, EPO, CLEC4A, NT5E, MASP2, MAPK8, CSF1R, UBE2L6, DEFB1, AGER,
CD226, ADCY10, C1R, MAGEA3, RIPK2, CD33, MAPK1, CARD9, SIRT1, ADRB2, KIR3DL1, JAK3, IRAK3, ESR1, CASP9, ENG, IRF2, SLC6A20, NLRP1, ADA, NR4A1, CIITA, XRN1, TNFRSF1B, TYROBP,
FCN1, CD160, CD9, CLDN7, TNFRSF14, DHRS2, CREB1, HLA-DPA1, CTTNBP2, LOX, GPR183, IFNGR2, FADD, ITGA2, C4B, KLF2, BDNF, SNCA, NR3C1, IGF1, EEF1A1, DDX1, HLA-DPB1, IL12RB2, TRIM56,
POTEF, RBM8A, PRSS2, ACOD1, RORC, FGF2, KCNN3, BAX, SLC6A19, KIT, GAD2, ERCC6, PLSCR1, SERPINF2, CEACAM1, CALM3, RHOA, HBEGF, TNFAIP3, GYPA, SPI1, ITGA2B, LGALS9, TXN, KIR2DL1,
ST3GAL4, CXCL3, STING1, CDH5, HDAC9, MME, ATG7, ACKR4, PI3, SH2D1A, HSP90B1, DROSHA, IL27RA, FFAR2, HCFC1, ENDOU, IL32, OCA2, CD8B, AGO2, CYP27B1, CLEC6A, H1-1, HGF, TCF3,
PRSS1, NUP98, TNFRSF25, PDPN, CMPK2, XAF1, EIF2AK4, CALML3, PVR, CD59, CFP, CD244, CALML4, CALML5, P4HB, CALML6, ID3, PTGDR2, CCR10, FGF10, CCL1, DNAJC3, ANGPT1, EID1, TYRO3,
PIK3R2, SLPI, CDC42, KPNA2, HLA-G, FUT4, C1S, SLAMF6, CYP2D6, SCGB3A2, IL21, FCRL4, MAN1A1, HERC6, GCG, CD1B, PABPC1, PTX3, ARHGEF6, EIF4A2, LYN, KPNA4, CREM, ARRB1, C3AR1,
CLEC5A, BACH2, ATG12, RELB, HVCN1, CYP1A2, GZMH, TIMP1, ADIPOQ, ANGPT2, TNFRSF10B, BTLA, CD52, ATG16L1, IFI30, PSMD5, DEFB4B, HSPA8, ITGB7, MS4A1, MOV10, LTB, TTR, MARCO, LDLR,
POMC, ULK1, PSMB8, PIKFYVE, HLA-DRB5, GAK, PDIA3, HLA-DQA2, SERPINA5, CCL24, FCRL5, KLK3, NLRC5, MERTK, FPR2, TMSB10, H1-5, CD47, F11R, MICB, RTP4, MMP8, NOTCH1, ANXA1, IL1R2,
SERPING1, LGALS4, VDAC1, ELN, IFIT1B, XDH, SPIB, HAMP, CYP2C9, H2AC20, G3BP1, ARG2, PABPN1, LILRA4, DUSP8, GABBR1, ETFA, H2AC18, SCD5, HPN, MOGS, SPP1, ALOX5, EIF2S1, PPARA,
GBP3, NFKB2, ZBTB16, ITGB1, GP5, APOB, RUNX3, HCRTR2, PPP1CB, FCER1A, IL11, FOXO1, MRPL58, HBG1, BCL2L11, KIR2DL3, ASGR1, TXNDC9, TOX, DEFA1B, EIF4A1, CRIP1, CR1, DDX41, S100A12,
PTEN, C5, TOMM70, DNAJB1, DNASE1, MADCAM1, FLT3, ALPI, EDN1, DUOX1, THPO, GABARAPL2, NEU3, VTN, B4GALNT2, FAM3B, CES1, FYN, CXADR, FGF4, LZTFL1, AIF1, TRADD, PCSK7, NGF,
BPIFA1, SLC2A1, ANXA2, MMP12, CRIP2, ITGB3, PTH, PARP9, ENOX2, MMP2, RNASE3, F2R, IRAK2, IRGM, TSG101, NEDD4, CCK, C1QA, APOA1, SEC61A1, GSK3B, GABARAPL1, AFDN, CFB, MYCBP2,
MAPK13, DDX17, TMBIM4, TRIM41, TFPI, CLEC1B, CD58, LTBR, EPRS1, PPIB, CEACAM5, PLP2, C1QB, TRIM6-TRIM34, CD79B, CCL13, FHDC1, PCSK9, CYP2C19, NOS3, EIF2AK3, CLTRN, SERPINC1, PAX5, PYDC1,
CD79A, BBOX1, KITLG, TGFA, TMPRSS15, SQSTM1, FGF9, TBP, KLRF1, SENP8, IL22RA1, GC, ANXA8, P2RX7, GBP4, HDAC2, SLC35A1, FDPS, SLC26A3, EPN1, MIF, CLEC10A, CD48, SRSF1, ARRB2,
PTGS1, ALPP, RPS6KB1, AIRE, CADM1, CD3D, NSF, HNRNPA1, HACD4, ACHE, MEFV, PRKACA, CCL26, DHX33, EP300, ZBTB32, AOX1, NUP153, MAPK11, CD3G, TNFSF11, NCF1, ATF3, SUMO1, OXT,
RPAIN, GP1BA, CA4, DHDH, S1PR5, FGF5, LGALS9C, MS4A2, CD177, FGF17, ITK, LGALS9B, LNP1, VAPA, EEF1A2, NPM1, REG3G, PRKACB, CD82, CPT2, HSH2D, FGF20, FGF6, PTPN11, FGF18,
FGF8, FGF22, EMB, ALOX15, KEAP1, DHFR, DMBT1, RPP30, CD1E, CD1A, TEK, HOPX, PRKACG, FGF16, ST3GAL1, FGF3, TMC6, SMAD3, CD300C, PCBP2, HTATSF1, KHNYN, CD6, ABL1, MMP3,
EEF2, IL25, BIRC5, RNASE2, IL26, UCHL1, NECTIN2, AMBP, CIDEB, CFH, CD93, DPP9, MGAM, LMNA, F9, ATM, ERN1, HCK, RORA, IL23R, RETNLB, GUSB, NAIP, LIF, MCL1,
EGR1, PNMA3, BTN3A3, FFAR3, F8, MAOB, GPKOW, PLAU, GSR, LINS1, SCRIB, CLEC4G, VAV1, AGFG1, NFIL3, IL23A, MAS1L, G6PD, CLDN4, NOX4, BTN1A1, SPHK1, UBE2E2, MMP1, KCNA3,
CEBPB, NLRP6, IL6ST, CTSH, TG, DUOX2, BTN3A1, KRT18, LGALS2, LYVE1, MAPK12, CLU, FGF13, MAP3K7, CTSC, RNF125, MZB1, SDCBP, PML, SI, F10, HAO1, H6PD, RETN, NLRP12,
LAP3, CLDN5, TAB1, LAMP2, DBT, A2M, NTAN1, RAE1, WARS1, LEF1, ALPL, FOXO3, CD101, PAPOLB, ATF6, SEPTIN4, DNTT, LGALSL, PLA2G2A, LTB4R, PNMA2, ALPG, NUCB1, MAOA, ZUP1,
OSBP, P2RY12, XIAP, PKM, F7, RNGTT, PAPOLG, CALCOCO2, PARP1, AQP5, FYCO1, CASD1, IL17C, PROCR, KRAS, IL1RAP, TNFSF15, BPI, SLC11A1, ATAD1, LGALS8, ORM1, LBR, PAPOLA, MASP1,
C1QBP, TCF20, CCND1, LTA4H, RPTOR, TRIM32, ILF3, NPTN, VPS4A, ADAM10, IL5RA, TAC1, TNFAIP6, VIM, OLR1, GBP7, HLA-F, PLEK, CHTOP, DEFA4, LYZ, MAPT, GP6, IL17RB, AZU1,
GLS2, SLC25A6, PDE4A, SLC9C1, CCL3L1, ATP6AP1, BCHE, SIGLEC7, TRIM28, CD300LF, NUP62, CHIT1, HDAC6, IL18BP, CFLAR, RHO, ERF, GFAP, APOH, BACE1, CDKN2A, TIMD4, BTN2A1, CAMK4, ARF1,
RRM1, DISC1, TERT, CCR8, RASA4, TPO, TMPRSS11E, SLC10A1, CNTNAP2, HDAC1, DDX53, NFKBIZ, MYBPH, ORM2, CTSD, IL37, MBTPS1, MAP1LC3B, MGAT1, ESX1, TUFM, APOBEC3A, CDH17, NEFL, SPHK2,
TGFBR2, TIPARP, SETDB2, XPO5, RELN, SP100, SHFL, IKZF2, TMEM11, ERAP1, NKRF, CXCL6, PGLYRP1, ACTA1, TAB2, BTNL3, LALBA, KDR, PCNA, CRLF2, CCL18, PRNP, AVP, ERMAP, RAB7A,
PLEK2, CD72, STUB1, SOD1, CSF2RA, FPR1, NUP35, INSR, MAP3K8, GSTM1, TMPRSS11F, PI4KB, MUC4, TRAF1, AR, CDKN1A, SOX2, BDKRB1, OSM, UBC, GRB2, FAM107B, DAG1, IL24, PRL,
UNC13D, ARF6, BTNL8, ATG14, CTCF, LPO, MAPRE3, CMA1, BIRC3, TGFB2, IKZF1, PLCG1, H1-2, KPNB1, CASP7, GABBR2, IGLL1, NFATC1, PPARGC1A, CMTR1, CASP5, TOLLIP, GZMM, ATP6V0D1, TREM2,
LILRB4, KCNH2, DCP2, SMAD2, SERPINA3, NR4A2, TRPV1, ENO1, CCL23, PSMB10, TNFRSF8, CFD, DLG4, PRKCA, HSPA1B, AGO1, MMP7, TPCN2, IL22RA2, GATA2, ADORA2A, TOR1A, NXT1, NGFR, SLC15A1,
KAT2B, ARSK, CRK, ZBTB46, PSME1, CRH, PARP14, GPR161, ATG3, SELENOK, TRIM14, CFL1, GAS6, RTRAF, KLF4, TNFSF18, APOBEC3F, MYH9, CSF3R, PSAT1, MAP2K1, BTNL9, UGGT1, UVRAG, MUC2,
GSDMA, BTN2A2, SIAE, ALYREF, NPTXR, TICAM2, RAD51, PTPN1, HNRNPUL1, EPS15, ERAP2, LYST, TMEM37, ABCB1, PSMA7, SDHC, ANXA6, TRIM6, PARP12, NTSR1, HSPE1, NR3C2, CDK2, H4C6, SOCS4,
SST, SERINC5, APOL1, TCF15, ALDH7A1, HNRNPC, EFNB2, CDK1, BCL3, ATL1, CHIA, LBP, CUL5, IL27, PDE6B, RABIF, PFAS, KLKB1, STX11, MAGEA1, PSME2, HBB, GBP6, NR1D1, NRL,
FTH1, BTN3A2, MDM2, STAG1, PTGER4, CDK9, LPL, MKI67, DHFR2, TRIM38, RNASE1, MYB, FBL, SMPD1, WAS, CD7, KIR2DL4, LGALS3BP, PFN1, LGALS1, ZC3H12A, PGK1, ADNP, HBD, PTPRN,
FCER2, GLS, RB1CC1, BCL10, HNRNPK, HSPA1A, CYLD, TRIM31, SLC26A5, BHLHE40, TNFSF13, AMY1B, SH2D1B, HCAR2, NQO1, CCNT1, MFN2, STXBP2, NOX1, BRD4, LDLRAP1, DEFA3, RAC2, GPR135, SLC22A8,
SLC2A4, TSPO, AFP, SOCS6, AMY2A, NUTF2, MATK, TGM2, PLAUR, S1PR2, DCT, RNF5, TNFSF14, PFN3, DBR1, PLCG2, TFEB, LRP1, NCR3LG1, PLA2G4A, OPRM1, MAGEH1, IL34, TNNT2, LILRB2,
KRTAP1-3, IZUMO1R, NFATC2, S100A8, TRAFD1, ATG13, CYP1A1, IL19, GCNT7, CASP4, RAB27A, TRIM23, CHD7, CACNA1E, RUBCN, HSPB3, TGOLN2, PFN4, EGR2, PIWIL4, CXCL17, IGF1R, LEPR, SLC5A2, WDR33,
TMEM41B, GADD45G, PINK1, KRT14, CDK4, EPSTI1, CYP24A1, PLA2G10, YWHAZ, CCL4L2, G6PC2, DNM2, PIWIL1, LGI1, CPSF6, SHPK, ORMDL3, FOLH1, ALK, ELAVL1, HCST, DNM1L, NR1I2, ADGRG6, BCL11B,
SIGLEC10, SDHB, NPB, CFL2, CEL, DUSP12, FSTL1, ABCA1, NAMPT, H4C7, CYP2R1, DNMT1, CENPV, MSR1, CSF2RB, DGKE, GNRH1, HNF4A, CLTC, BLNK, NOTCH2, DYNLL1, RUNX1, PTPN22, CD248,
S100A10, FGL2, SUMO2, ZDHHC20, BATF2, SP3, POLR2A, SFPQ, SELENOP, S100A9, SLAMF7, RRM2, PPP1R3A, S100B, CD180, PTGES, ERVV-2, ARCN1, SIGLEC8, HRH1, CHI3L1, MT1E, WT1, NCF4, CMKLR1,
FCN2, H1-0, DOCK8, CLTCL1, PMVK, TAB3, MMP14, TDO2, VPS18, SRSF2, PIGA, ZBTB7B, CLK1, CRKL, MC3R, IL13RA1, VCP, EDEM1, CLOCK, LMNB1, APLN, PCSK6, MGA, PRKDC, BIN1,
SREBF1, NTRK1, EPN2, EFNA5, MAPKAPK2, TNFSF12, RBPJ, APAF1, TCHP, TOX2, P2RY11, CLEC12A, MAG, CDIPT, CD84, TGFB3, GDF15, RPS18, CREBBP, DOCK2, POU2AF1, CASP6, CNOT1, CA2, AMY2B,
ATP7A, LCP2, EZH2, AMPH, TPP2, CYP2C8, CLEC4D, SPINT2, TRIM17, VASP, NEDD8, SIGLEC6, SERPINB1, DDX5, MMEL1, ULBP1, C1QC, TH, TNFSF8, GPX4, EZR, SELENOS, MAP1A, PPAN-P2RY11, PDGFRB,
VCL, HAS2, ULBP2, NBR1, VIPR1, FAM89A, CD151, MMUT, IL18RAP, NPPA, DIABLO, BRCA1, S1PR3, CCN2, CD164, PANX1, ADGRL3, SOD2, CAMK2B, SREBF2, SLC35A2, CP, CYP27A1, NFE2, CYSLTR1,
KRT8, CLCA1, NUP214, SPATS2L, POSTN, DYNLT1, TRIB2, CSE1L, FABP4, RPL13A, COL1A1, APOM, KAT2A, AP2M1, MET, ALOX5AP, ICAM2, GOLGA2, IL36G, PDGFRA, MAP2K3, PTK2B, NECTIN4, CST7, NEK7,
IL31, TRIM34, CLEC2D, SIGLEC9, PDE5A, NR0B2, SIGMAR1, GOPC, CARD16, PLD2, TSC2, LARP1, COL18A1, TCF4, FLT1, TLN1, GSDME, MAS1, PPP3R1, LDHA, NFKBID, NLRC3, BRAF, ROBO4, GJA1,
SLC25A18, GLP1R, TBKBP1, USH2A, MMP10, ABCA3, ADM, TRMU, CD300A, ANP32E, ZFP36, TNPO1, PRKN, DMD, EPX, SLC30A10, MPL, DHX15, PPEF1, HRAS, TCP11, COPG1, UBE2I, DTX3L, UBE2N,
NCF2, PRB2, SOCS5, CEACAM6, EDNRA, SOCS2, IL38, LAIR1, FOSB, CYP2E1, APOBEC3C, COX6A1, TXNIP, XPR1, RBX1, MSN, IL17RC, TEX50, NOTCH2NLA, PVALB, TTN, LMAN1, EIF4EBP1, RCC1, PLK1,
IRS1, PAF1, OSCAR, FABP5, TMPRSS7, CFI, NPY, FOLR2, ULBP3, AQP3, CD2BP2, CUL1, MAGI3, SMU1, PMAIP1, MFGE8, TFDP3, RBFOX3, AARS1, CTSA, CEBPA, FUT8, NCOR2, ITSN2, GLRX,
DGCR8, CST3, NKX2-1, ESR2, SARM1, ETS1, DEFA1, ABCG2, FCN3, CEP70, NT5C, RPS6, NUBP2, CCR4, CRTAM, GABARAP, KRT37, NFKBIB, BMP4, SLC30A8, STX17, CNDP2, IKZF3, DDIT4, FASN,
RXRA, ZNF77, BCL2A1, MNDA, IL36R, FLNA, VPS39, ZMPSTE24, DEFA5, MANEA, PTGDR, UBD, PPP6R3, SPPL2A, IFI27L2, TOP2A, GHRL, VCAN, DHX29, PRDX1, TGFBR1, CFHR1, CPN1, JAG2, INPP5D,
GALP, CCNL2, PLD3, SOD3, CDA, LRBA, FOSL2, FGFBP2, YBX3, MUC7, TRIM29, RHD, AGRN, ATP6V1A, ATF2, PPARD, YBX1, RPS20, HSPB1, PIK3R1, RC3H1, FKBP1A, CTSW, GGPS1, SLC1A5,
IFNW1, RADIL, NR1H4, KLRC3, PRKCB, LAT, SLCO2A1, POLDIP3, POU5F1, CPT1A, OGA, COMT, ALDH18A1, PRKRA, TJP2, SIRT2, CACNA1A, AKR1C3, C12orf57, HLA-DMB, GNE, HDAC7, MALT1, SLA2, PRKG1,
CHMP2A, TCHH, CXCL14, KARS1, OPTN, RPS6KB2, TRAF5, STX2, JUND, VWA1, ITPR1, IGBP1, STIM1, ANGPTL4, TCL1A, FOLR1, NOG, TRIM26, PTGER1, SNRPA, GPR132, PRSS8, DNA2, PDGFB, CUL3,
STX1A, H1-3, RALGAPA1, PLA2G2D, TUBB, DDX6, DUT, GTPBP4, PELI1, BDKRB2, NLRP10, KREMEN1, RAN, CYP2B6, GAD1, MECP2, HNRNPA2B1, TMED7-TICAM2, ABHD2, SPON2, ASCC3, SENP3, CLDN3, RICTOR, RPL4,
GALK1, TOMM20, RASA1, TNFRSF21, B4GALT1, RGPD2, PROS1, FMR1, PNLIP, UPF1, GSN, KIR3DL2, NEDD4L, NDUFA6, PTGER3, CLEC11A, RASD2, VPS29, YY1, PER2, LGMN, GFM2, KPNA3, IL17D, GDNF,
CHD6, G3BP2, LY86, MARCHF8, SEC22B, RAB8A, RANBP3, TUB, FCAMR, RPSA, EIF4H, GOLGB1, EIF1, TOMM40, MICA, DR1, CPSF2, NQO2, ANO6, SERPINB2, HAVCR1, TPK1, EPHA2, HPX, KPNA5,
GH1, GRIN2B, ZDHHC2, SLC6A3, LAMP3, ZNF501, ATF7IP, EPN3, MAPK9, S100A7, BAG6, ZNF569, CA6, ZNF185, EIF4B, UBR4, SGK1, CYP51A1, TMPRSS9, IL9R, SYN1, PLP1, ZNF629, LSM2, FKBP5,
PGK2, DLL1, ZNF44, PDIA4, TPI1, ZNF436, SERPINA6, DUSP10, TRIM35, APOBEC3H, XCL2, CCNB1, DDB1, RB1, MAFB, NPIPA1, PDYN, JAG1, CNTN5, GTF2B, RBCK1, TMPRSS11B, ZNF763, ITPR3, HM13,
VIP, AASS, DPP10, TFF2, FYB1, SERPINA4, NLRP4, HRH3, GPR17, RPS6KA1, CBX8, MAGED4B, CCL15, KDELR1, ITGAV, PIAS1, TOR1B, HTT, GFI1, IL4I1, APCS, TRPA1, GOT2, TBX1, SKP1,
SOX9, RBL2, AIMP2, CCNA2, UBE3A, BRD2, HEATR9, MAN2C1, TIAL1, RGMA, SCARF1, NFKBIE, GATA1, APOBEC3D, NOS1, GRN, ASPN, DSG2, LAX1, ETV7, PRKCD, VEGFC, BIRC2, RPLP0, CYBA,
PNPT1, LILRA6, FOLR3, PON1, FCRLA, MSLN, MARCHF1, NOTCH4, DRD2, KRT10, LPP, RPS11, BPHL, BCKDHA, AP3B1, PCSK1, ITGB4, B3GALNT1, ZEB2, ST3GAL3, GSTZ1, YWHAE, WDR7, EBF1, LRRC25,
C5AR2, DDIT3, LRRK2, GP9, IL13RA2, RAB4A, PIM2, PNP, LMLN, ATF4, LRRFIP1, RGN, FBXO3, SSNA1, SERINC3, MAGED4, GPI, CES2, ALDH1A2, SNAP25, JMJD6, SUGP1, RO60, PTPN6, CYB5R3,
SAMD9L, SIGIRR, PPRC1, CPSF3, RPL18, NTPCR, TIA1, GRSF1, PMCH, CBL, CASP2, SMAD4, VSIG4, ITGA6, STAG2, CALCR, SAG, PTK2, NAAA, EFNB3, TET2, DUSP6, OS9, KRT17, RAB11FIP3,
COL1A2, TPBG, PAEP, ATG10, UNG, STMN1, MYH6, CLPP, TAX1BP1, MAP1LC3A, TOP1, FUT1, NLRP2, DUSP4, SERPINB9, FGB, EMC3, PLIN2, E2F1, MYO5B, FEN1, UBE2D1, SLC10A3, DNMT3A, PARK7,
FGG, HDAC3, TFAM, SLC6A4, MVK, KLK1, LSP1, EXOSC10, ST8SIA2, SNRNP70, FGFR1, ARSD, RANGAP1, HNRNPU, PTGES2, RALA, ITCH, AMBRA1, TNFRSF6B, ATP5F1B, HK2, DSG3, RAB10, FGR, AKR1B1,
SCAI, PLA2G7, ENO2, HSPB2, COPB1, DAXX, UBE2K, MUSK, RACK1, SIGLEC14, RHAG, TXNDC17, CARD11, MMP13, SIGLEC5, WNT3A, BNIP3, GNB5, RDX, BTNL2, TTC4, SIRT3, VPS11, XRN2, TAPBPL,
BMP2, SUB1, H2BC5, CNR2, MUC16, GSDMB, NAV2, RPL32, OLFM4, POLR2B, ERLEC1, SNAP23, AP1M1, CDK5, RARRES2, CPB2, SLC15A4, SPTLC1, MAP3K5, NRAS, DSG1, TNPO3, VMA12, XRCC6, UNK,
RANBP1, EDC4, ANTXR2, TRIM27, GPR18, CTTN, MDFIC, CACNA1C, RNF41, RPS3, VAMP3, SRSF3, S100A6, SLFN13, TXNRD1, HPSE, CTCFL, APOBEC1, FLG2, IAPP, DCN, TARDBP, EPAS1, RPS16, DEFB104A,
ATP6V0C, SPTLC3, NPL, DEFB104B, DPP3, MAGT1, PAX6, ASCL2, TXNDC5, IL36RN, ACKR5, USP15, KCNN4, HTR1A, HDAC8, ZDHHC6, CLDN2, UGT2B7, HSPA6, ERVV-1, TYMS, S100A4, ABCE1, MSRB1, ADAMTS4,
TIMP2, CETP, FOXN1, FUT3, RPS6KA3, GAN, LSM14A, ABCG1, PARP10, AKT2, HNRNPDL, SEMA4A, CTSK, MT2A, FABP2, HPGDS, SYN2, SERPIND1, CNTN2, NEB, P2RY2, SATB1, ACTN4, CCL16, CDCA7L,
TAP1, MAP1B, CD53, RNF31, UGT1A4, ABL2, BAD, H2BC15, SPDEF, HNRNPAB, UGT1A6, IDH1, TRIM69, EBI3, SERPINF1, FLG, VPS28, SCD, SDHA, STAU1, ZNF79, PACC1, IMPDH1, CSTF2, ACTG1,
ADRB1, SLC4A1, HCLS1, ENTPD2, RPL5, DDX39A, SHH, RHEB, SIRT6, DLD, CSN2, PICALM, UBA52, PIK3R4, KYNU, DOCK4, DDX19A, BAK1, LNPEP, SLC3A1, LIM2, GCLC, PAK1, C6orf47, FDFT1,
CYP1B1, TMLHE, APOL6, TRIM4, PRKD1, HBZ, COX4I1, CHD1, TBXT, MFN1, SLCO1B1, MFSD6, BLK, PPP1R15A, YWHAB, FGA, FTSJ3, LTC4S, ACR, SAA4, MAP1S, NEDD9, IGDCC4, TXK, KDM6B,
PAICS, KLK5, RPN1, H2BC11, SAMD9, SYN3, DLL4, CPB1, NTS, KLK10, ADARB2, SNAI1, PSCA, IGF2, PRKD2, ESAM, RCHY1, METTL3, TNFRSF11A, ALCAM, TRPV4, BTRC, CYP19A1, SPINT1, TLN2,
GBF1, ITGA5, WNT5A, SEC13, HLA-DOB, CHM, TUBB2A, PRDX5, EFS, ZFYVE1, CNR1, SCIN, SDC4, EPHB2, RPLP2, ADGRE2, UBA1, NMUR1, VAMP8, TRIM65, RUNX2, PDCD6IP, WDR11, NONO, EPHX2,
GCLM, GHRHR, H2BC12, TNRC6A, TXNL4B, COPB2, FKBP7, CNOT4, CAV2, SLC7A5, PSIP1, RPS4Y1, CALB1, PRDX2, DCP1A, GRK2, EEF1D, ACLY, NRG1, ADK, NLRP7, SP1, CRY2, SERPINH1, CYB5A,
CPA1, CORIN, S1PR4, FCMR, RGS1, AADAC, KIAA0319L, MORC3, ID1, SELENOF, ZDHHC3, PREP, ENGASE, RPL27, CD37, TRIM13, NUP50, WIPI2, CRY1, AZI2, UGT2A2, HGFAC, NDUFA9, SEMA4F, BOK,
LRP2, PRKD3, STK11, ANK1, PHB2, CCNA1, RARA, MAN1A2, CLEC2B, RPS3A, SON, SLC3A2, ATP6V1B2, ENTPD3, NANS, HTR2A, EIF4A3, SUCLG2, MINK1, SERPINE2, UGT1A8, UGT1A7, ICA1, CEACAM3, H2AX,
ANXA4, PXN, GALE, RENBP, AKAP5, MLANA, PLD1, BANF1, DEDD, PYCR1, FOSL1, DDC, RETREG1, MUC15, RPS21, APBA3, EPYC, CHAD, MAP2K4, ATG9A, HTRA1, PGR, MAP2K6, ELF3, FGF1,
CAMLG, TRIM52, GH2, GHITM, FANCB, RPL3, SLC5A5, TRPM8, PCBP1, MUC13, ENTPD8, EXOSC4, SENP7, CRX, RAF1, UGT1A1, LY9, CDKN1B, MLST8, HSPA9, PPP3CA, ASGR2, CPA3, EDNRB, CD99,
MMP11, FLOT1, FBXL2, SAMM50, TRA2A, MLEC, FOXI1, UGT1A9, DNAI1, AHSG, IL17B, SDC2, ZDHHC5, UGT1A3, CASP10, RPS27A, ELOB, DCK, PYHIN1, PRG2, ERBB3, ITGB6, PTBP1, SOX3, IRF6,
HNF1A, SRP54, SMAD7, SEMA7A, FGF23, PIGG, ST6GAL2, RBM14, TXNRD3, TXN2, FCRL3, PSMA2, PRKCZ, PGF, MDK, FIMP1, KRT13, NR4A3, SLFN12, H2BC4, TPPP3, NANP, GRIN2A, PEPD, CYB5B,
ADAM7, TRIM24, EHMT2, TUBA1B, PPIF, TRIM55, SHC1, SKP2, HRC, BGLAP, RPL11, NCOA7, MYOD1, UGT1A10, PLA2G1B, ORAI1, EXO1, RPL19, GGT1, EPG5, ADORA1, EREG, NMU, OXTR, TMPRSS6,
ITLN1, FLNB, CSNK2B, ATG101, ADAMTS3, ADORA2B, GFPT1, ERBB4, CCND3, LST1, RNASEK, MMP28, RNH1, GNPTAB, MAP2K7, OXCT1, DPP6, RAB5C, FUS, MAGEC2, MRGPRX2, VEGFD, ARIH1, BAG3, CDH2,
DGAT1, UGCG, REG3A, MAGI2, COL3A1, CYP2C18, OMP, MSTN, CORO1A, RPS8, CHMP5, SCN1A, SSB, AMFR, HAAO, ADORA3, PPP1R14A, F2RL1, ALOX12, CYP11B1, SLFN11, HTN3, TPH1, VLDLR, CUL4A,
U2AF2, TPTE, DCAF1, CNTF, AGO4

Gene list: Influenza
A viral infectious disease that results_in infection, located_in respiratory tract, has_material_basis_in Influenzavirus A, has_material_basis_in Influenzavirus B, or has_material_basis_in Influenzavirus C, which are transmitted_by droplet spread of oronasal secretions during coughing, sneezing, or talking from an infected person. It is a highly contagious disease that affects birds and mammals and has_symptom chills, has_symptom fever, has_symptom sore throat, has_symptom runny nose, has_symptom muscle pains, has_symptom severe headache, has_symptom cough, and has_symptom weakness. (Human Disease Ontology, DOID_8469)
